Organism: Caenorhabditis briggsae
Source: WormBase anatomy annotations

Genes expressed here (2):
- Cbr-gcy-18 (Protein CBR-GCY-18): WBPaper00046365
- Cbr-gcy-8 (Protein CBR-GCY-8): WBPaper00046365

Structure: AFDR
Amphid finger cell, neuron associated with amphid sheath
Identifier: WBbt:0003991
Parent terms: is a lateral ganglion right neuron; is a AFD; is a head neuron; is a embryonic cell; part of amphid right sensillum
